Organism: Schizosaccharomyces pombe
Source: PomBase single-locus phenotype annotations

Genes whose perturbation gives this phenotype (1):
- sam1 (S-adenosylmethionine synthetase): sam1-1 (amino_acid_mutation, Not assayed or wild type, Substance quantification) PMID:30240645; sam1-3 (amino_acid_mutation, Not assayed or wild type, Substance quantification) PMID:30240645

Phenotype: decreased cellular UMP level
A cell phenotype observed in the vegetative growth phase of the life cycle in which the amount of UMP measured in the cell is lower than normal.
Identifier: FYPO:0006701
Synonyms: decreased cellular UMP level during vegetative growth; reduced cellular UMP level
Parent terms: is a decreased level of substance in cell during vegetative growth
